Organism: Homo sapiens
Source: Harmonizome dataset GeneRIF Biological Term Annotations
Set type: biological term
Association: gene-biological term associations from literature-supported statements describing functions of genes
Measurement: association by literature curation

Genes (13):
ADIPOQ, APOE, CETP, CRP, F3, IL1B, IL6, NPC1L1, PCSK9, SLCO1B1, TLR2, TLR4, VWF

Set: ezetimibe
A beta-lactam that is azetidin-2-one which is substituted at 1, 3, and 4 by p-fluorophenyl, 3-(p-fluorophenyl)-3-hydroxypropyl, and 4-hydroxyphenyl groups, respectively (the 3R,3'S,4S enantiomer). (Chemical Entities of Biological Interest Ontology, CHEBI_49040)
